Organism: Caenorhabditis elegans
Source: Gene Ontology annotations
Aspect: molecular function
Further genes annotated only to more specific terms: 441
Evidence codes: EXP inferred from experiment; IBA biological aspect of ancestor; IDA direct assay; IEA electronic annotation; IMP mutant phenotype; ISS sequence or structural similarity; NAS non-traceable author statement; TAS traceable author statement

Genes annotated directly (18):
- tbx-9 (T-box transcription factor tbx-9): enables, NAS PMID:15066124
- let-526 (ARID domain-containing protein): enables, IEA; ISS PMID:22119053
- cep-1 (Transcription factor cep-1): enables, IDA PMID:15242600; IEA
- scc-3 (Cohesin subunit scc-3): enables, ISS PMID:12808038
- him-3 (HORMA domain-containing protein): enables, IDA PMID:10485848
- arid-1 (AT-rich interactive domain-containing protein arid-1): enables, IEA; ISS
- tbx-8 (T-box transcription factor tbx-8): enables, NAS PMID:15066124
- morc-1 (ATPase morc-1): enables, IDA PMID:31442422
- rmh-1 (RecQ-mediated genome instability protein 1 homolog): enables, IDA PMID:27011106
- pqn-15 (Prion-like-(Q/N-rich)-domain-bearing protein): enables, IBA; IEA
- aha-1 (Aryl hydrocarbon receptor nuclear translocator homolog): enables, IDA PMID:9501178; IEA
- skn-1 (BZIP domain-containing protein;Protein skinhead-1): enables, IMP PMID:7939715; EXP PMID:9303538; EXP PMID:9628487; IEA
- sem-2 (Transcription factor sem-2): enables, TAS PMID:21307099
- ahr-1 (Aryl hydrocarbon receptor protein 1): enables, IDA PMID:9501178
- ceh-20 (Homeobox protein ceh-20): enables, TAS PMID:11060243; IEA
- C08F8.2 (ATP-dependent RNA helicase SUV3 homolog, mitochondrial): enables, ISS
- him-1 (Structural maintenance of chromosomes protein 1): enables, IDA PMID:12827206; IBA
- athp-2 (Bromodomain adjacent to zinc finger domain protein 1A): enables, ISS; IBA

Genes annotated directly: enables, IEA (524):
alr-1, ama-1, apn-1, atf-2, athp-3, attf-2, B0336.7, baz-2, bed-1, bed-2, bed-3, C06A6.2, C17G10.13, C25F9.2, C34B4.2, C52B9.19, camt-1, cdc-5L, ceh-1, ceh-10, ceh-100, ceh-12, ceh-13, ceh-14, ceh-16,
ceh-17, ceh-18, ceh-19, ceh-2, ceh-21, ceh-22, ceh-23, ceh-24, ceh-27, ceh-28, ceh-30, ceh-31, ceh-32, ceh-33, ceh-34, ceh-36, ceh-37, ceh-38, ceh-39, ceh-40, ceh-41, ceh-43, ceh-44, ceh-45, ceh-48,
ceh-49, ceh-5, ceh-51, ceh-53, ceh-54, ceh-57, ceh-58, ceh-6, ceh-60, ceh-62, ceh-63, ceh-7, ceh-74, ceh-75, ceh-76, ceh-8, ceh-81, ceh-83, ceh-84, ceh-86, ceh-87, ceh-88, ceh-89, ceh-9, ceh-90,
ceh-93, ceh-99, chl-1, cin-4, cku-70, cku-80, cog-1, cpar-1, crh-1, crn-1, D2005.3, daf-19, dcr-1, div-1, dmd-6, dmd-7, dmd-8, dmd-9, dog-1, dpr-1, dpy-20, dsc-1, duxl-1, dvc-1, dve-1,
egl-38, egl-5, elf-1, emb-5, eme-1, ets-8, ets-9, exo-1, exo-3, eyg-1, F19F10.1, F20D6.9, F21D5.4, F26E4.4, F41B5.1, F44B9.8, fan-1, fkh-10, fkh-7, fkh-8, fos-1, gei-13, gei-3, gen-1, gmeb-1,
gmeb-2, gmeb-3, gtf-2E2, gtf-2F1, hcp-3, hil-1, hil-2, hil-3, hil-4, hil-5, hil-6, hil-8, his-1, his-10, his-12, his-13, his-14, his-16, his-17, his-18, his-19, his-2, his-21, his-24, his-25,
his-26, his-27, his-28, his-3, his-30, his-31, his-32, his-33, his-35, his-37, his-38, his-39, his-40, his-42, his-43, his-45, his-46, his-47, his-49, his-5, his-50, his-51, his-53, his-55, his-56,
his-57, his-59, his-6, his-60, his-61, his-63, his-64, his-65, his-67, his-68, his-69, his-7, his-70, his-71, his-72, his-73, his-74, his-9, hmbx-1, hmg-1.1, hmg-11, hmg-12, hmg-20, hmg-3, hmg-4,
hmg-6, htas-1, htz-1, irx-1, jun-1, K04C2.2, K04G2.7, K07C5.3, K09A11.1, lag-1, let-611, lig-1, lim-4, lim-6, lim-7, lin-1, lin-11, lin-39, mab-5, madf-1, madf-10, madf-11, madf-2, madf-3, madf-4,
madf-5, madf-6, madf-8, madf-9, maf-1, mbf-1, mbr-1, mcm-2, mcm-3, mcm-4, mcm-5, mcm-6, mcm-7, mec-3, mef-2, met-2, mls-2, mog-7, mstr-1, mus-81, myrf-1, myrf-2, nhr-101, nhr-102, nhr-104,
nhr-109, nhr-110, nhr-112, nhr-113, nhr-116, nhr-118, nhr-119, nhr-120, nhr-122, nhr-123, nhr-126, nhr-128, nhr-129, nhr-131, nhr-132, nhr-135, nhr-137, nhr-138, nhr-139, nhr-140, nhr-141, nhr-142, nhr-143, nhr-145, nhr-146,
nhr-147, nhr-148, nhr-149, nhr-15, nhr-152, nhr-155, nhr-156, nhr-157, nhr-158, nhr-159, nhr-161, nhr-162, nhr-163, nhr-165, nhr-166, nhr-168, nhr-17, nhr-170, nhr-171, nhr-172, nhr-173, nhr-175, nhr-177, nhr-178, nhr-179,
nhr-180, nhr-181, nhr-182, nhr-183, nhr-184, nhr-185, nhr-186, nhr-187, nhr-188, nhr-189, nhr-190, nhr-192, nhr-193, nhr-195, nhr-196, nhr-198, nhr-201, nhr-202, nhr-203, nhr-204, nhr-205, nhr-206, nhr-207, nhr-208, nhr-21,
nhr-210, nhr-211, nhr-212, nhr-214, nhr-216, nhr-219, nhr-221, nhr-222, nhr-223, nhr-225, nhr-226, nhr-227, nhr-228, nhr-229, nhr-230, nhr-231, nhr-232, nhr-234, nhr-236, nhr-237, nhr-238, nhr-239, nhr-241, nhr-242, nhr-243,
nhr-245, nhr-247, nhr-248, nhr-25, nhr-251, nhr-252, nhr-253, nhr-254, nhr-255, nhr-256, nhr-257, nhr-258, nhr-26, nhr-260, nhr-261, nhr-262, nhr-264, nhr-265, nhr-267, nhr-269, nhr-270, nhr-271, nhr-272, nhr-273, nhr-274,
nhr-275, nhr-276, nhr-277, nhr-281, nhr-283, nhr-285, nhr-286, nhr-290, nhr-291, nhr-30, nhr-32, nhr-35, nhr-36, nhr-37, nhr-38, nhr-39, nhr-41, nhr-43, nhr-45, nhr-46, nhr-50, nhr-56, nhr-58, nhr-63, nhr-64,
nhr-70, nhr-72, nhr-73, nhr-74, nhr-78, nhr-81, nhr-82, nhr-84, nhr-85, nhr-87, nhr-88, nhr-92, nhr-93, nhr-94, nhr-95, nhr-99, nob-1, npax-1, npax-2, npax-3, npax-4, nsy-7, nth-1, odr-7, orc-4,
pal-1, parp-1, pax-1, pax-2, pax-3, pbrm-1, pcn-1, pha-2, pha-4, php-3, pinn-4, pola-1, pold-1, pold-2, pole-1, pole-2, polg-1, polk-1, polq-1, pros-1, R05D3.12, rabx-5, rad-51, rbr-2, rev-3,
rfc-2, rfc-3, rfs-1, rnt-1, rpa-1, rpa-2, rpac-19, rpb-10, rpb-11, rpb-12, rpb-2, rpb-5, rpb-6, rpc-1, rpc-2, rpoa-1, rpoa-2, rpoa-49, rpom-1, rtel-1, rtfo-1, saeg-2, sknr-1, sox-4, spe-44,
sta-1, svh-5, swsn-3, T10B5.10, T13F2.2, T27A8.2, tab-1, taf-1, tag-229, tag-307, tbp-1, tbx-43, tftc-1, tlf-1, top-1, top-2, top-3A, top-3B, trt-1, ttx-1, ttx-3, twnk-1, unc-120, unc-3, unc-30,
unc-39, unc-4, unc-42, unc-62, unc-86, vab-15, vab-3, vab-7, xpb-1, xpc-1, xpd-1, xpf-1, xpg-1, Y105C5A.15, Y48G1C.6, Y53G8AM.8, Y73B6A.1, Y73B6BL.14, Y75B8A.6, zag-1, ZC155.2, zfh-2, ZK673.4, znf-207

Genes annotated directly: enables, IEA; IBA (29):
baf-1 btf-1 C16C10.8 cdt-1 ceh-91 cfi-1 chd-3 his-11 his-15 his-20 his-22 his-29 his-34 his-4 his-41 his-44 his-48 his-52 his-54 his-58 his-62 his-66 his-8 isw-1 let-418
lig-4 rfc-1 spo-11 swsn-7

Genes annotated directly: enables, IBA (16):
lin-9, tag-294, smcl-1, chd-7, Y53F4B.9, R11H6.5, Y51H7C.7, taf-12, swsn-4, csb-1, chd-1, taf-4, ctf-18, nabp-1, tim-1, smrd-1

Complexes and other annotated entities (5):
- myrf-1-myrf-2 complex: enables, NAS PMID:28441531
- FACT complex hmg-4 variant: enables, NAS PMID:30336114
- PCNA homotrimer: enables, NAS PMID:19146848
- SDC complex: enables, NAS PMID:11937488
- FACT complex hmg-3 variant: enables, NAS PMID:30336114

GO term: DNA binding
Any molecular function by which a gene product interacts selectively and non-covalently with DNA (deoxyribonucleic acid).
Identifier: GO:0003677
Parent terms: is a nucleic acid binding
Child terms with annotated genes: DNA secondary structure binding (5); bent DNA binding (3); damaged DNA binding (24); double-stranded DNA binding (586); single-stranded DNA binding (38); DNA binding, bending (1); chromatin DNA binding (21); sequence-specific DNA binding (714); G-quadruplex DNA binding (1); flap-structured DNA binding (1)
